Transcription factor: ZEB2 (zinc finger E-box binding homeobox 2)
Species: Homo sapiens
Database: ChEA3 tissue library, innate immunity
Content: genes co-expressed with the factor in samples of this tissue

Co-expressed genes (300):
DMXL2, AGO4, TRPS1, PTPRC, DOCK11, VPS13C, IQGAP1, DICER1, WDFY3, ITPR2, DPYD, SOS2, DISC1, BMP2K, SLC8A1, MON2, FYB1, BIRC6, GLUL, C9orf72, SP3, NOTCH2, PIKFYVE, MAP3K1, MYCBP2,
TLR1, RNF169, ADAM10, ATM, ACAP2, SNX13, UTRN, CYBB, RP11-225N10.3, SORL1, DPP8, NCOA2, HIPK3, ARHGAP26, CR1, AC002543.2, DOCK2, MARCHF1, FMN1, EDEM3, ZDHHC20, VPS54, TRAPPC11, ROCK1, TLR4,
GPR79P, TACC1, RP11-575G13.2, VCAN, ASXL2, SNX18, FGD4, NAIP, VMP1, USP32, NUFIP2, AGFG1, SETX, WASHC4, TBC1D14, FAM91A1, ZNF106, PIK3C2A, RP11-631M6.3, FLI1, DSC2, AHR, SSH2, GPATCH2L, AC092881.1,
IRAK3, RLIM, LRRC37A15P, BNIP2, MBNL1, SETDB2, B4GALNT2, OSBPL11, MYO5A, STXBP5, RBMS1P1, YPEL2, EFCAB14, TUT7, WDR7, TPP2, AQR, KIF13A, IFNGR1, MBNL2, UBR2, ATP10D, TMF1, TATDN1P1, SMG1P1,
LTN1, SCAF11, NCOA4, LCORL, FOXN3, HIF1A, GAPVD1, DIAPH2, MAP3K2, ATF6, ANO6, RP11-272L13.4, PPIP5K2, KLF3, IQGAP2, DNAJC13, STRN, ZNF449, SPOPL, ZZEF1, SF3B1, VPS13D, MAP3K3, PLCL2, ZBTB34,
AKAP13, CAB39, CEPT1, BICRAL, NBPF26, CERT1, FCHO2, ZNF518A, CLMN, MAPK14, ELF1, HERC1, TRPM7, USP34, HELZ, EVI5, POLK, NBPF19, CEP192, HAUS1P1, ATG2B, MTMR6, CARD6, CEP350, SMG1P3,
PPFIA1, CEP295NL, RPL3P6, RP11-346E8.1, JMJD1C, FAM20A, MED23, HOOK3, GNPTAB, KMT2C, SLC22A15, CCDC144BP, RIC1, SYNJ1, TRAPPC8, TRIP12, MANEA, CCR1, HECA, NIN, MGAT4A, FRMD4B, FGD6, ATP7A, FBXL5,
MTMR3, ALPK1, AKAP10, RP11-213G2.1, TGOLN2, BLTP3A, ARFGEF1, ZSWIM6, NBPF10, CCDC15, MORC3, ZNF484, TLR6, NBPF9, KRT8P46, TGFBR2, RPL7AP64, DMXL1, MYSM1, DDX10P1, LPP, TLN1, RASA2, SAMHD1, ZFYVE16,
PREX1, CD46, HECTD1, BLTP1, AP000769.1, KATNBL1P5, NCKAP1L, PIAS1, ZNF805, CNOT6L, TLR5, PBRM1, LMBRD2, RREB1, AFF1, UGGT1, CLEC7A, SEC24D, EFR3A, DENND6A, CNOT1, AHNAK, GASK1B, ARFGEF2, CD84,
FAR1, NIPBL, ARNT, ZNF782, CCDC88A, GPCPD1, SNRK, TSNAX-DISC1, VPS8, NBR1, HEATR5A, PRKAA1, ATP8B4, WAPL, ZBED6, EFCAB13, USP9X, TBC1D5, RNF13, PLXNC1, NBPF14, PTPRJ, GABPA, NANOGP4, RELCH,
BACH1, GNS, BRWD3, RP11-272L13.2, SMCR8, RAB11FIP2, CACUL1, FRYL, SP1, RP11-632K20.7, KCTD12, HIPK1, AC002366.3, SYK, AC003080.4, PLEKHA2, TMED7, VPS13B, AP4E1, DOCK8, MTR, RBBP8P1, SMG1, EPB41L3, RP11-123C21.3,
LRP1, LNPEP, DOCK4, USF3, SNX30, RHOT1, TDRD6, WDR11, TRAPPC10, CRYBG3, KCNE3, GSAP, SKAP2, PRR14L, PLXDC2, PCNX1, UHMK1, VCPIP1, RNF111, CAP2P1, RBL2, SGK1, SLFN11, FKBP15, WNK1
